Organism: Sus scrofa
Source: Gene Ontology annotations
Aspect: biological process
Evidence codes: IEA electronic annotation

Genes annotated directly (1):
- RBKS (ribokinase): involved in, IEA

GO term: D-ribose catabolic process
The chemical reactions and pathways resulting in the breakdown of D-ribose (ribo-pentose).
Identifier: GO:0019303
Synonyms: D-ribose breakdown; D-ribose catabolism; D-ribose degradation
Parent terms: is a D-ribose metabolic process; is a pentose catabolic process
